Organism: Homo sapiens
Source: Enrichr library GTEx Tissues V8 2023
Set type: genes expressed above or below average in a tissue or tissue sample
Resource: https://gtexportal.org/home/

Up-regulated or higher (100):
ADGRA1, AGBL4, AK5, ANKRD24, ATRNL1, BHLHA9, C11orf87, C3orf80, CABP1, CACNG3, CAMK2N1, CBLN2, CCK, CHN1, CLEC2L, COL26A1, CREG2, CRYGA, DLGAP1, DPP10, EIF4E1B, ELAVL4, ENC1, EPHX4, ERC2,
FAM163B, FAM81A, FXYD7, GABBR2, GALNT8, GAP43, GLRB, GRIA3, GRIN2A, HCN1, HECW1, HS3ST4, HTR1E, HTR2A, KCNC2, KCNH5, KCNS1, KCNS2, KCNV1, KCTD16, KIAA1549L, LINGO1, LMO4, LRFN2, MAPK10,
MCHR2, MPPED1, NANOS3, NAP1L2, NAPB, NCALD, NECAB1, NEFL, NEFM, NELL1, NELL2, NLK, NPBWR2, NRCAM, NRGN, OLFM1, OLFM3, PNMA6A, POU6F2, PRKAR1B, PTPRT, RAB3A, RFPL2, RGS4, RNF208,
RORB, RPH3A, RTN3, RXFP1, SCG3, SCN1A, SERPINI1, SLC17A7, SLC35F1, SLITRK1, SNCB, SOHLH1, STMN1, STX1A, SULT4A1, SYN1, SYP, SYT1, TBR1, TESPA1, TMEM132D, VSNL1, YWHAH, ZDHHC22, ZNF365

Gene set: Brain - Frontal Cortex (BA9) Female 50-59
